Organism: Rattus norvegicus
Source: Rat Genome Database disease ontology annotations
Evidence codes: ISO sequence orthology

Genes annotated directly (1):
- Smarcd2 (SWI/SNF related BAF chromatin remodeling complex subunit D2): ISO from OMIM; ISO from ClinVar PMID:17576681

Disease: Specific Granule Deficiency 2
Identifier: DOID:9006809
Synonyms: SGD2; SMARCD2-RELATED CONDITION
Parent terms: is a Specific Granule Deficiency
